Abnormality of the genital system
Homo sapiens, Human Phenotype Ontology gene annotations

An abnormality of the genital system.

Identifier: HP:0000078
Synonyms: Genital abnormalities; Genital abnormality; Genital anomalies; Genital defects
Parent terms: is a Abnormality of the genitourinary system
Child terms with annotated genes: Abnormality of reproductive system physiology (873); Genital neoplasm (151); Abnormal reproductive system morphology (1479)
Further genes annotated only to more specific terms: 1785

Genes with this phenotype in their diseases (34):
- BRAF (B-Raf proto-oncogene, serine/threonine kinase): Noonan syndrome (ORPHA:648, frequent); Noonan syndrome with multiple lentigines (ORPHA:500, very frequent)
- CBL (Cbl proto-oncogene): Noonan syndrome (ORPHA:648, frequent)
- CDKN1C (cyclin dependent kinase inhibitor 1C): IMAGe syndrome (ORPHA:85173, very frequent)
- CPLX1 (complexin 1): Wolf-Hirschhorn syndrome (ORPHA:280, occasional)
- CTBP1 (C-terminal binding protein 1): Wolf-Hirschhorn syndrome (ORPHA:280, occasional)
- EHMT1 (euchromatic histone lysine methyltransferase 1): Kleefstra syndrome due to a point mutation (ORPHA:261652, frequent)
- ETFA (electron transfer flavoprotein subunit alpha): multiple acyl-CoA dehydrogenase deficiency (OMIM:231680)
- ETFB (electron transfer flavoprotein subunit beta): multiple acyl-CoA dehydrogenase deficiency (OMIM:231680)
- ETFDH (electron transfer flavoprotein dehydrogenase): multiple acyl-CoA dehydrogenase deficiency (OMIM:231680)
- HNF1B (HNF1 homeobox B): renal cysts and diabetes syndrome (OMIM:137920, 2/23)
- KMT2C (lysine methyltransferase 2C): Kleefstra syndrome due to a point mutation (ORPHA:261652, frequent)
- KRAS (KRas proto-oncogene, GTPase): Noonan syndrome (ORPHA:648, frequent)
- LETM1 (leucine zipper and EF-hand containing transmembrane protein 1): Wolf-Hirschhorn syndrome (ORPHA:280, occasional)
- LZTR1 (leucine zipper like post translational regulator 1): Noonan syndrome (ORPHA:648, frequent)
- MRAS (muscle RAS oncogene homolog): Noonan syndrome (ORPHA:648, frequent)
- NELFA (negative elongation factor complex member A): Wolf-Hirschhorn syndrome (ORPHA:280, occasional)
- NLRP3 (NLR family pyrin domain containing 3): Muckle-Wells syndrome (ORPHA:575, occasional)
- NRAS (NRAS proto-oncogene, GTPase): Noonan syndrome (ORPHA:648, frequent)
- NSD2 (nuclear receptor binding SET domain protein 2): Wolf-Hirschhorn syndrome (ORPHA:280, occasional)
- PIGG (phosphatidylinositol glycan anchor biosynthesis class G (EMM blood group)): Wolf-Hirschhorn syndrome (ORPHA:280, occasional)
- POLE (DNA polymerase epsilon, catalytic subunit): IMAGe syndrome (ORPHA:85173, very frequent)
- PTPN11 (protein tyrosine phosphatase non-receptor type 11): Noonan syndrome (ORPHA:648, frequent); Noonan syndrome with multiple lentigines (ORPHA:500, very frequent)
- RAF1 (Raf-1 proto-oncogene, serine/threonine kinase): Noonan syndrome (ORPHA:648, frequent); Noonan syndrome with multiple lentigines (ORPHA:500, very frequent)
- RASA2 (RAS p21 protein activator 2): Noonan syndrome (ORPHA:648, frequent)
- RIT1 (Ras like without CAAX 1): Noonan syndrome (ORPHA:648, frequent)
- RRAS (RAS related): Noonan syndrome (ORPHA:648, frequent)
- RRAS2 (RAS related 2): Noonan syndrome (ORPHA:648, frequent)
- SETBP1 (SET binding protein 1): Schinzel-Giedion syndrome (ORPHA:798, frequent)
- SOS1 (SOS Ras/Rac guanine nucleotide exchange factor 1): Noonan syndrome (ORPHA:648, frequent)
- SOS2 (SOS Ras/Rho guanine nucleotide exchange factor 2): Noonan syndrome (ORPHA:648, frequent)
- SOX5 (SRY-box transcription factor 5): Developmental and speech delay due to SOX5 deficiency (ORPHA:313892, occasional)
- SPRED2 (sprouty related EVH1 domain containing 2): Noonan syndrome (ORPHA:648, frequent)
- STT3B (STT3 oligosaccharyltransferase complex catalytic subunit B): STT3B-CDG (ORPHA:370924, frequent)
- ZEB2 (zinc finger E-box binding homeobox 2): Mowat-Wilson syndrome (OMIM:235730, 105/244)

Genes in whose patients this phenotype was looked for and not seen (1):
- ERCC1 : cerebrooculofacioskeletal syndrome 4 (OMIM:610758, 0/1)
